# tRNA acetylation

Organism: Macaca mulatta
Source: Gene Ontology annotations
Aspect: biological process
Evidence codes: IBA biological aspect of ancestor; IEA electronic annotation

The modification of tRNA structure by addition of an acetyl group to tRNA. An acetyl group is CH3CO-, derived from acetic [ethanoic] acid.

Genes annotated directly (1):
- NAT10 (N-acetyltransferase 10): involved in, IBA; IEA

Identifier: GO:0051391
Parent terms: is a tRNA modification; is a RNA acetylation
